Organism: Mus musculus
Source: Gene Ontology annotations
Aspect: biological process
Evidence codes: IBA biological aspect of ancestor; IC inferred by curator; IDA direct assay; IEA electronic annotation; IGI genetic interaction; IMP mutant phenotype; ISO sequence orthology; ISS sequence or structural similarity; NAS non-traceable author statement; TAS traceable author statement

Genes annotated directly (45):
- Aasdh (aminoadipate-semialdehyde dehydrogenase): involved in, ISS
- Abcb11 (ATP-binding cassette, sub-family B member 11): involved in, IMP PMID:22619174
- Acaa1a (acetyl-Coenzyme A acyltransferase 1A): acts upstream of or within, TAS PMID:11461119
- Acnat1 (acyl-coenzyme A amino acid N-acyltransferase 1): involved in, IDA PMID:17116739; IBA
- Acnat2 (acyl-coenzyme A amino acid N-acyltransferase 2): involved in, ISS; IBA
- Acot11 (acyl-CoA thioesterase 11): involved in, NAS PMID:11696000; IEA
- Acot12 (acyl-CoA thioesterase 12): acts upstream of or within, TAS PMID:12545200 | involved in, IEA
- Acsbg2 (acyl-CoA synthetase bubblegum family member 2): acts upstream of or within, IDA PMID:16371355; ISO; ISO PMID:16371355
- Alkbh7 (alkB homolog 7): involved in, IMP PMID:23572141
- Ankrd23 (ankyrin repeat domain 23): acts upstream of or within, IDA PMID:12456686
- Apoe (apolipoprotein E): acts upstream of or within, IGI with Ccdc3 (occurs in artery) PMID:36281455
- Arv1: acts upstream of or within, IMP (occurs in liver) PMID:29491146
- Blvra (biliverdin reductase A): acts upstream of or within, IMP (occurs in liver) PMID:34610553
- Ccdc3 (coiled-coil domain containing 3): acts upstream of or within, IGI with Apoe (occurs in artery) PMID:36281455
- Ccdc92 (coiled-coil domain containing 92): acts upstream of or within, IMP PMID:36594018
- Ccdc93 (coiled-coil domain containing 93): acts upstream of or within, IMP (occurs in plasma) PMID:39250516
- Cpt1a (carnitine palmitoyltransferase 1a, liver): involved in, IBA; ISO; IEA
- Cpt1b (carnitine palmitoyltransferase 1b, muscle): involved in, ISS; IBA; ISO; IEA
- Crat (carnitine acetyltransferase): involved in, ISO; IEA
- Crot (carnitine O-octanoyltransferase): involved in, IDA PMID:15492013; IEA; ISO
- Cyb5a (cytochrome b5 type A (microsomal)): acts upstream of or within, IC PMID:11062064
- Cyp4a10 (cytochrome P450, family 4, subfamily a, polypeptide 10): involved in, TAS PMID:8031839
- Echdc3 (enoyl Coenzyme A hydratase domain containing 3): involved in, ISS; ISO
- Enpp1 (ectonucleotide pyrophosphatase/phosphodiesterase 1): involved in, IMP (part of response to dietary excess; occurs in serum) PMID:31730234
- Fa2h: acts upstream of or within, IDA PMID:16998236 | involved in, IEA
- Faah: involved in, ISO; IEA
- Fabp1: acts upstream of or within, IMP (occurs in liver; has input oleate) PMID:12670956; IMP (occurs in hepatocyte; has input phytanic acid) PMID:15155724; IMP (occurs in hepatocyte; has input branched-chain fatty acid) PMID:15155724; IMP (occurs in liver; has input anandamide; has input oleoyl ethanolamide) PMID:22327204; 5 more
- Fabp2: acts upstream of or within, IMP PMID:23990461 | involved in, ISO; IEA
- Filip1l (filamin A interacting protein 1-like): acts upstream of or within, IMP PMID:38232727
- Gpam (glycerol-3-phosphate acyltransferase, mitochondrial): acts upstream of or within, IMP PMID:12417724
- Gpat4 (glycerol-3-phosphate acyltransferase 4): acts upstream of or within, IMP (occurs in skin) PMID:16436371
- Lipa (lipase A, lysosomal acid type): acts upstream of or within, IMP PMID:29374543 | involved in, ISO
- Mcrip2 (MAPK regulated corepressor interacting protein 2): acts upstream of or within, IMP (occurs in brown fat) PMID:34088848
- Mecr (mitochondrial trans-2-enoyl-CoA reductase): involved in, IBA; IEA; ISO
- Naaa (N-acylethanolamine acid amidase): involved in, IEA; ISS; ISO
- Ndufs6 (NADH:ubiquinone oxidoreductase core subunit S6): acts upstream of or within, IMP PMID:22474353
- Per2 (period circadian clock 2): involved in, IMP PMID:23977055
- Ppara (peroxisome proliferator activated receptor alpha): acts upstream of or within, TAS PMID:10377439; IMP PMID:15007068; IMP PMID:9488698 | involved in, ISO; IEA
- Prkar2b (protein kinase, cAMP dependent regulatory, type II beta): acts upstream of or within, IMP PMID:8757131
- Scp2 (sterol carrier protein 2, liver): acts upstream of or within, IMP (occurs in liver) PMID:26116377
- Slc27a4: acts upstream of or within, IMP (occurs in intestine mucosa) PMID:18843142; ISO
- Snca (synuclein, alpha): acts upstream of or within, IMP PMID:14507911; IMP (occurs in brain) PMID:17250686
- Them4 (thioesterase superfamily member 4): involved in, ISS; IBA; IEA; ISO
- Tnxb (tenascin XB): acts upstream of or within, IMP PMID:15298681
- Ucp3 (uncoupling protein 3 (mitochondrial, proton carrier)): acts upstream of or within, IMP PMID:10748196

Genes annotated directly: involved in, IEA; ISO (7):
Acsf3, Acsl1, Angptl3, Cyp1a1, Cyp4a12b, Ggt5, Hacl1

Genes annotated directly: involved in, IBA (9):
- Acbd5 (acyl-Coenzyme A binding domain containing 5)
- Acbd7 (acyl-Coenzyme A binding domain containing 7)
- Acsf2 (acyl-CoA synthetase family member 2)
- Baat (bile acid-Coenzyme A: amino acid N-acyltransferase)
- Cpt1c (carnitine palmitoyltransferase 1c)
- Dbi (diazepam binding inhibitor)
- Dbil5 (diazepam binding inhibitor-like 5)
- Decr2 (2-4-dienoyl-Coenzyme A reductase 2, peroxisomal)
- Hsd17b10 (hydroxysteroid (17-beta) dehydrogenase 10)

Genes annotated directly: involved in, ISO (5):
- Acsl4 (acyl-CoA synthetase long-chain family member 4)
- Cd36 (CD36 molecule)
- Fabp4
- Fasn
- Lipc (lipase C, hepatic type)

Genes annotated directly: involved in, IEA (34):
Acot6, Acot1, Acad9, Acot5, Amacr, Fabp3, Cryl1, Acsl5, Hadh, Acot2, Acot4, Ehhadh, Hadha, Cyp4a14, Cyp2s1, Acot3, Acot8, Acox3, Acoxl, Acat2, Acsl6, Acox2, Cyp2e1, Asah1, Acot9,
Pla2g4d, Acot7, Fads6, Cyp4v3, Acox1, Hao2, Pm20d1, Peds1, Phyh

Genes annotated directly: involved in, ISS; IEA; ISO (6):
Acadsb Aoah Cyp4a12a Lpl Pnpla8 Sgpl1

Shown not to apply (1):
- Cpt1c : involved in, ISS

Further genes annotated to more specific terms (268):
Abcc9, Abcd1, Abcd2, Abcd3, Abcd4, Abhd2, Abhd3, Acaa1b, Acaa2, Acaca, Acacb, Acad10, Acad11, Acad12, Acadl, Acadm, Acads, Acadvl, Acat1, Acly, Acsbg1, Acsbg3, Acsl3, Acsm1, Acsm2,
Acsm3, Acsm4, Acsm5, Acss1, Acss2, Adh4, Adh5, Adh7, Adipoq, Adipor1, Adipor2, Adtrp, Ahr, Aig1, Akr1b1, Akr1b7, Akr1c12, Akr1c13, Akr1c14, Akr1c18, Akr1c19, Akr1c20, Akr1c21, Akr1c6, Akr1cl,
Aldh1l2, Alox12, Alox12b, Alox12e, Alox15, Alox5, Alox5ap, Alox8, Aloxe3, Armc5, Asah2, Atp6v1b1, Auh, Bdh2, C1qtnf9, Cbr4, Cd74, Ces1a, Ces1b, Ces1c, Ces1d, Ces1e, Ces1f, Ces1g, Ces1h,
Ces2a, Ces2b, Ces2c, Ces2e, Ces2f, Ces2g, Ces2h, Comt, Cp, Cpt2, Cthrc1, Cygb, Cyp1a2, Cyp1b1, Cyp2a12, Cyp2a4, Cyp2a5, Cyp2b10, Cyp2b19, Cyp2b23, Cyp2b9, Cyp2c23, Cyp2c29, Cyp2c37, Cyp2c38,
Cyp2c39, Cyp2c40, Cyp2c50, Cyp2c54, Cyp2c55, Cyp2c65, Cyp2c66, Cyp2c67, Cyp2c68, Cyp2c69, Cyp2c70, Cyp2d10, Cyp2d11, Cyp2d22, Cyp2d26, Cyp2d34, Cyp2d9, Cyp2f2, Cyp2j11, Cyp2j12, Cyp2j13, Cyp2j5, Cyp2j6, Cyp2j7, Cyp2j8,
Cyp2j9, Cyp2t4, Cyp2u1, Cyp4a29, Cyp4a30b, Cyp4a31, Cyp4a32, Cyp4b1, Cyp4f14, Cyp4f15, Cyp4f18, Cyp4f40, Dagla, Daglb, Decr1, Dld, Ech1, Echdc1, Echdc2, Echs1, Eci1, Eci2, Eci3, Elovl1, Elovl2,
Elovl3, Elovl4, Elovl5, Elovl6, Elovl7, Ephx1, Ephx2, Etfa, Etfb, Etfdh, Fads1, Fads2, Fads2b, Fads3, Gcdh, Gpx1, Gpx4, Gsta1, Gstm1, Gstm2, Gstm4, Gstm7, Gstp1, Gstp2, Gstp3,
Hacd1, Hacd2, Hacd3, Hacd4, Hacl2, Hadhb, Hao1, Hnf1a, Hpgd, Hpgds, Hsd17b12, Hsd17b4, Hsd17b8, Ivd, Kat2b, Klhl25, Lep, Lias, Lipe, Lipg, Lipt2, Lpin1, Lpin2, Lpin3, Ltc4s,
Mapk14, Mcat, Mgll, Mgst3, Mif, Mlycd, Mtln, Myo5a, Ndufab1, Nr1h3, Olah, Oxsm, Pam, Pccb, Pdpn, Pecr, Pex13, Pex2, Pex5, Pex7, Pla2g10, Pla2g1b, Pla2g2f, Pla2g3, Pla2g4a,
Pla2g4f, Plp1, Pnlip, Pnliprp1, Pnliprp2, Pnpla3, Por, Ppard, Pparg, Prkaa1, Prxl2b, Ptgds, Ptges, Ptges2, Ptges3, Ptges3l, Ptgis, Ptgr1, Ptgr2, Ptgs1, Ptgs2, Qki, Scd1, Scd2, Scd3,
Scd4, Sco1, Sesn2, Sigmar1, Sirt2, Slc25a17, Slc27a1, Slc27a2, Slc27a3, Slc27a5, Slc27a6, Sphk1, Tbxas1, Tecr, Tecrl, Tmem135, Tnfrsf1a, Ubr4

GO term: fatty acid metabolic process
The chemical reactions and pathways involving fatty acids, aliphatic monocarboxylic acids liberated from naturally occurring fats and oils by hydrolysis.
Identifier: GO:0006631
Synonyms: fatty acid metabolism
Parent terms: is a lipid metabolic process; is a monocarboxylic acid metabolic process
Child terms with annotated genes: very long-chain fatty acid metabolic process (37); long-chain fatty acid metabolic process (141); fatty acid biosynthetic process (119); fatty acid catabolic process (99); lipoate metabolic process (3); lipoxygenase pathway (11); fatty acid oxidation (88); unsaturated fatty acid metabolic process (144); short-chain fatty acid metabolic process (16); medium-chain fatty acid metabolic process (20); methyl-branched fatty acid metabolic process (4)
